# interleukin-15 receptor binding (GO:0016170)

Organism: Homo sapiens
Source: miEAA, GO Annotations indirect mature

microRNAs (34):
hsa-miR-939-3p, hsa-miR-6778-3p, hsa-miR-7152-5p, hsa-miR-3199, hsa-miR-3182, hsa-miR-6747-3p, hsa-miR-365b-5p, hsa-miR-6742-3p, hsa-miR-532-5p, hsa-miR-1976, hsa-miR-1468-5p, hsa-miR-642a-3p, hsa-miR-23a-5p, hsa-miR-4279, hsa-miR-3074-5p, hsa-miR-4740-3p, hsa-miR-486-3p, hsa-miR-498-5p, hsa-miR-5190, hsa-miR-8052, hsa-miR-6783-3p, hsa-miR-365a-5p, hsa-miR-23b-5p, hsa-miR-6727-3p, hsa-miR-331-3p,
hsa-miR-4766-5p, hsa-miR-642b-3p, hsa-miR-203a-3p, hsa-miR-1343-3p, hsa-miR-4722-3p, hsa-miR-99b-3p, hsa-miR-615-3p, hsa-miR-4643, hsa-miR-6852-5p
